Nr3c1 (nuclear receptor subfamily 3, group C, member 1)
Mus musculus, RegNetwork

Targets (696):
0610040F04Rik, 1700012A03Rik, 1700013G24Rik, 1700039E22Rik, 1700125G02Rik, 2310033P09Rik, 2900009J06Rik, 4632427E13Rik, 4930428O21Rik, 4930515L19Rik, 4933405E24Rik, 4933433G15Rik, 6430411K18Rik, 9530052E02Rik, A330032B11Rik, A630075F10Rik, A730036I17Rik, AA543186, Aar2, Abcb5, Abhd4, Abp1, Acoxl, Adnp, Afg2b,
Ago1, Agrp, AI504432, Akap10, Amhr2, Angptl2, Ankfn1, Ankrd39, Ap2a1, Apba3, Arl11, Arpc5l, Astn2, Atg4a, Atp1b1, Atp5mc3, Atp5mg, Atp6v0d1, Atp6v1g2, Atxn7l3, AU040320, B3gat1, B4galt2, Bbs1, BC037032,
BC055324, Bcas3os1, Bhlhe22, Bmpr1a, C1ra, Ca12, Cacnb1, Camk2a, Camkv, Cavin2, Cblb, Cbx4, Ccdc17, Ccdc74a, Cd109, Cdc42ep1, Cdc42ep3, Cdc45, Cdk5r1, Cdk6, Chat, Chic1, Cic, Cimap1c, Cox14,
Cped1, Cpt1c, Crem, Crtc2, Cthrc1, Cyb561d1, Cyp2u1, Cyp8b1, Ddit4, Ddx56, Dexi, Dkk1, Dlx1as, Dmrtc2, Dmtn, Dok7, Dpf3, Dpp3, Dpysl5, Duoxa1, Dus3l, Dync1h1, E2f4, Ech1, Edn3,
Eef1d, Egfl8, Elmo1, Eml3, Endou, Entr1, Entrep3, Ephb3, Esrrb, Exoc3l, Ezh1, Fam187b, Fam20b, Fam229a, Fezf2, Fhit, Foxf2, Foxl2, Foxp3, Fstl5, Fut4, Fzd9, Gaa, Gabrb1, Ganab,
Gas7, Ggnbp1, Gjd2os, Gje1, Gk, Gla, Gm11517, Gm12409, Gm13497, Gm15179, Gm15417, Gm16617, Gm20554, Gm4285, Gm5464, Gm5627, Gm6654, Gm7854, Gmnc, Gnb1l, Grid2ip, Grpel2, Hcn1, Hdgfl1, Hectd2,
Hhatl, Hif3a, Hmgb2, Hnrnpul1, Hoxb8, Hoxc13, Hoxc9, Hrh1, Hsd11b2, Hsp90ab1, Hspb9, Hyal2, Ifi30, Il1rapl1, Il4i1b, Impdh1, Irx3, Itga5, Itgb1bp2, Kcnab2, Kcne2, Kcnj16, Kctd15, Kctd17, Kdm3b,
Kif4, Klhl41, Krt222, Krt32, Krt4, Lcat, Lcorl, Lgi3, Lime1, Lmna, LOC106740, Lonp1, Lrp4, Lrrn4cl, Lrsam1, Lypd4, Maf, Map3k6, Mapk12, Mapk3, Mcm7, Mctp1, Mhrt, Mipep, Mir103-1,
Mir106b, Mir1191, Mir1195, Mir127, Mir134, Mir136, Mir154, Mir1892, Mir1907, Mir1928, Mir1938, Mir1950, Mir1958, Mir1963, Mir207, Mir214, Mir22, Mir22hg, Mir25, Mir300, Mir30f, Mir322, Mir324, Mir3475, Mir351,
Mir376a, Mir376b, Mir381, Mir382, Mir3964, Mir3966, Mir421, Mir432, Mir433, Mir434, Mir453, Mir466j, Mir466k, Mir485, Mir487b, Mir496a, Mir503, Mir503hg, Mir5106, Mir539, Mir582, Mir6244, Mir6341, Mir6345, Mir6350,
Mir6361, Mir6366, Mir6367, Mir6372, Mir6378, Mir6379, Mir6400, Mir6408, Mir6414, Mir654, Mir668, Mir669i, Mir690, Mir694, Mir713, Mir759, Mir93, Mirg, Mllt10, Mmachc, mmu-let-7a-1-3p, mmu-let-7a-5p, mmu-let-7d-3p, mmu-let-7d-5p, mmu-let-7e-3p,
mmu-let-7e-5p, mmu-let-7f-1-3p, mmu-let-7f-5p, mmu-miR-101a-3p, mmu-miR-101a-5p, mmu-miR-103-1-5p, mmu-miR-103-3p, mmu-miR-106b-3p, mmu-miR-106b-5p, mmu-miR-107-3p, mmu-miR-107-5p, mmu-miR-1197-5p, mmu-miR-1199-3p, mmu-miR-1199-5p, mmu-miR-1247-3p, mmu-miR-1247-5p, mmu-miR-125a-3p, mmu-miR-125a-5p, mmu-miR-127-3p, mmu-miR-127-5p, mmu-miR-130b-3p, mmu-miR-130b-5p, mmu-miR-133b-3p, mmu-miR-133b-5p, mmu-miR-134-3p,
mmu-miR-134-5p, mmu-miR-136-3p, mmu-miR-136-5p, mmu-miR-139-3p, mmu-miR-139-5p, mmu-miR-140-3p, mmu-miR-140-5p, mmu-miR-142-3p, mmu-miR-142-5p, mmu-miR-146b-3p, mmu-miR-146b-5p, mmu-miR-148b-3p, mmu-miR-148b-5p, mmu-miR-151-3p, mmu-miR-151-5p, mmu-miR-154-3p, mmu-miR-154-5p, mmu-miR-181a-2-3p, mmu-miR-181a-5p, mmu-miR-181b-2-3p, mmu-miR-181b-5p, mmu-miR-1843a-3p, mmu-miR-1843a-5p, mmu-miR-187-3p, mmu-miR-187-5p,
mmu-miR-1934-3p, mmu-miR-1934-5p, mmu-miR-1957a, mmu-miR-1966-3p, mmu-miR-1966-5p, mmu-miR-199a-3p, mmu-miR-199a-5p, mmu-miR-199b-3p, mmu-miR-199b-5p, mmu-miR-206-3p, mmu-miR-206-5p, mmu-miR-208a-3p, mmu-miR-208a-5p, mmu-miR-214-3p, mmu-miR-214-5p, mmu-miR-217-3p, mmu-miR-217-5p, mmu-miR-219-1-3p, mmu-miR-219-5p, mmu-miR-22-3p, mmu-miR-22-5p, mmu-miR-223-3p, mmu-miR-223-5p, mmu-miR-25-3p, mmu-miR-25-5p,
mmu-miR-297a-3p, mmu-miR-297a-5p, mmu-miR-297b-3p, mmu-miR-297b-5p, mmu-miR-297c-3p, mmu-miR-299a-3p, mmu-miR-299a-5p, mmu-miR-300-3p, mmu-miR-300-5p, mmu-miR-301b-3p, mmu-miR-301b-5p, mmu-miR-302a-3p, mmu-miR-302a-5p, mmu-miR-302b-3p, mmu-miR-302b-5p, mmu-miR-302c-3p, mmu-miR-302c-5p, mmu-miR-302d-3p, mmu-miR-302d-5p, mmu-miR-3059-3p, mmu-miR-3059-5p, mmu-miR-3063-3p, mmu-miR-3063-5p, mmu-miR-3069-3p, mmu-miR-3069-5p,
mmu-miR-3072-3p, mmu-miR-3072-5p, mmu-miR-3074-2-3p, mmu-miR-3074-5p, mmu-miR-3075-3p, mmu-miR-3075-5p, mmu-miR-3079-3p, mmu-miR-3079-5p, mmu-miR-3082-3p, mmu-miR-3082-5p, mmu-miR-3085-3p, mmu-miR-3085-5p, mmu-miR-3095-3p, mmu-miR-3095-5p, mmu-miR-30e-3p, mmu-miR-30e-5p, mmu-miR-3109-3p, mmu-miR-3109-5p, mmu-miR-320-3p, mmu-miR-320-5p, mmu-miR-322-3p, mmu-miR-322-5p, mmu-miR-324-3p, mmu-miR-324-5p, mmu-miR-338-3p,
mmu-miR-338-5p, mmu-miR-344d-3-5p, mmu-miR-344d-3p, mmu-miR-344h-3p, mmu-miR-344h-5p, mmu-miR-345-3p, mmu-miR-345-5p, mmu-miR-346-3p, mmu-miR-346-5p, mmu-miR-351-3p, mmu-miR-351-5p, mmu-miR-365-2-5p, mmu-miR-365-3p, mmu-miR-367-3p, mmu-miR-367-5p, mmu-miR-369-3p, mmu-miR-369-5p, mmu-miR-376a-3p, mmu-miR-376a-5p, mmu-miR-376b-3p, mmu-miR-376b-5p, mmu-miR-379-3p, mmu-miR-379-5p, mmu-miR-380-3p, mmu-miR-380-5p,
mmu-miR-381-3p, mmu-miR-381-5p, mmu-miR-382-3p, mmu-miR-382-5p, mmu-miR-409-3p, mmu-miR-409-5p, mmu-miR-410-3p, mmu-miR-410-5p, mmu-miR-411-3p, mmu-miR-411-5p, mmu-miR-412-3p, mmu-miR-412-5p, mmu-miR-423-3p, mmu-miR-423-5p, mmu-miR-433-3p, mmu-miR-433-5p, mmu-miR-434-3p, mmu-miR-434-5p, mmu-miR-465c-3p, mmu-miR-465c-5p, mmu-miR-466d-3p, mmu-miR-466d-5p, mmu-miR-466g, mmu-miR-466h-3p, mmu-miR-466h-5p,
mmu-miR-466l-3p, mmu-miR-466l-5p, mmu-miR-466n-3p, mmu-miR-466n-5p, mmu-miR-485-3p, mmu-miR-485-5p, mmu-miR-487b-3p, mmu-miR-487b-5p, mmu-miR-495-3p, mmu-miR-495-5p, mmu-miR-496a-5p, mmu-miR-503-3p, mmu-miR-503-5p, mmu-miR-5109, mmu-miR-539-3p, mmu-miR-539-5p, mmu-miR-543-3p, mmu-miR-543-5p, mmu-miR-5616-3p, mmu-miR-5616-5p, mmu-miR-5622-3p, mmu-miR-5622-5p, mmu-miR-582-3p, mmu-miR-582-5p, mmu-miR-598-3p,
mmu-miR-598-5p, mmu-miR-615-3p, mmu-miR-615-5p, mmu-miR-654-3p, mmu-miR-654-5p, mmu-miR-666-3p, mmu-miR-666-5p, mmu-miR-667-3p, mmu-miR-667-5p, mmu-miR-668-3p, mmu-miR-668-5p, mmu-miR-669a-3p, mmu-miR-669a-5p, mmu-miR-669c-3p, mmu-miR-669c-5p, mmu-miR-669h-3p, mmu-miR-669h-5p, mmu-miR-669m-3p, mmu-miR-669m-5p, mmu-miR-669o-3p, mmu-miR-669o-5p, mmu-miR-684, mmu-miR-701-3p, mmu-miR-701-5p, mmu-miR-872-3p,
mmu-miR-872-5p, mmu-miR-881-3p, mmu-miR-881-5p, mmu-miR-93-3p, mmu-miR-93-5p, mmu-miR-99b-3p, mmu-miR-99b-5p, Mpdu1, Mrpl28, Mrps31, Mus81, Mutyh, Myl6, Myog, Myoz1, Myt1, Naa38, Nckipsd, Ncoa1, Ndufs3, Nectin3, Neu1, Nfasc, Nfe2l1, Nol4l,
Nova2, Npr2, Nr2f2, Nrbp2, Nrg1, Nt5dc2, Ntf5, Nudt8, Nup62, Nxph3, Olfr43, Or10q1, Or10v1, Or1n2, Or2a25, Or2w6, Or4d10, Or4d11, Or4d6, Or4f14b, Or52p1, Or8d1, Or8d2, Or9a7, Or9m1,
Orai3, Ormdl2, Pcdhb1, Pcdhb5, Pcdhgb5, Pdgfra, Pdia2, Pdia6, Pdyn, Pdzd11, Pear1, Peg3os, Pfdn5, Pgm3, Phlda3, Pigm, Pik3c2a, Pik3r2, Plaat1, Plcxd2, Plxnc1, Pofut4, Polr2a, Polr2g, Pou2af3,
Pou2f1, Ppfibp2, Ppox, Ppp2ca, Ppp2r1a, Ppp5c, Prc1, Prdm13, Prelid1, Prr5, Prr7, Prrx1, Psd, Psmb10, Psme1, Ptx3, Puf60, Pusl1, Rab12, Rarb, Rasd1, Rbp2, Rce1, Rec114, Rgl2,
Rps15, Rxrb, Sars2, Sbk3, Scx, Sdk2, Sema4a, Serinc2, Sez6l2, Sfn, Sfrp2, Sgk1, Sgms1, Sh3rf2, Siah1a, Siglece, Slc18a3, Slc25a35, Slc29a2, Slc2a4rg-ps, Slc32a1, Slc4a2, Slc7a14, Slitrk5, Smad5,
Sncaip, Snord73a, Snord73b, Snord95, Snx18, Socs5, Sox3, Spaar, Spata2l, Spatc1, Spink13, Spry3, Srek1, Srpk2, Ssr4, St13, Stx1b, Suox, Surf2, Sympk, Taar5, Tap1, Tbc1d24, Tbcb, Tex35,
Tial1, Tmem129, Tmem164, Tmem237, Tmem25, Tmem256, Tmem52, Tmem82, Tmem9b, Tnfrsf4, Tnni1, Tns2, Tppp2, Tppp3, Traip, Trim63, Trpv5, Tspan6, Ttc36, Ttll2, Tubgcp6, Tug1, Txnip, Tyr, Ubap2l,
Ubash3a, Ubr2, Usf1, Vax1, Vegfa, Vma21, Vstm2b, Vwa7, Wdr76, Wfdc1, Wfdc11, Wfdc3, Wnk2, Wnt10a, Wnt6, Wrn, Yeats4, Zfp248, Zfp696, Zfp740, Zfr
